Phenotype: normal O-linked glycoprotein glycan structure
Species: Schizosaccharomyces pombe
Database: PomBase single-locus phenotype annotations
Description: A phenotype in which the structure of an O-linked glycan moiety of a nascent or mature glycoprotein is normal (i.e. indistinguishable from wild type).
Identifier: FYPO:0007491
Parent terms: is a normal phenotype

Genes whose perturbation gives this phenotype (1):
- gpp74 (VPS74p family protein): gpp74delta (deletion, Other) PMID:32918581
